Gene list: MDA-MB-361
Species: Homo sapiens
Database: Harmonizome dataset Sanger Dependency Map Cancer Cell Line Proteomics
Description: cell line derived from Breast Carcinoma Metastasis (Cell Model Passports, SIDM00528)
Link: https://cellmodelpassports.sanger.ac.uk/passports/SIDM00528
Set type: cell line
Association: gene-cell line associations by differential expression of genes across cell lines
Measurement: protein expression by mass spectrometry

Higher abundance (98):
- ERGIC1 (endoplasmic reticulum-golgi intermediate compartment 1)
- KATNAL2 (katanin catalytic subunit A1 like 2)
- TXNRD2 (thioredoxin reductase 2)
- FERMT2 (FERM domain containing kindlin 2)
- COMT (catechol-O-methyltransferase)
- HEBP1 (heme binding protein 1)
- NHERF1 (NHERF family PDZ scaffold protein 1)
- SIRAL1 (SIR2 antiphage like 1)
- STAM2 (signal transducing adaptor molecule 2)
- CMTM4 (CKLF like MARVEL transmembrane domain containing 4)
- ALAD (aminolevulinate dehydratase)
- BRD7 (bromodomain containing 7)
- DHTKD1 (dehydrogenase E1 and transketolase domain containing 1)
- ESRP2 (epithelial splicing regulatory protein 2)
- POLG2 (DNA polymerase gamma 2, accessory subunit)
- MED21 (mediator complex subunit 21)
- IFT25 (intraflagellar transport 25)
- SLC25A1 (solute carrier family 25 member 1)
- ZC3HC1 (zinc finger C3HC-type containing 1)
- INPP4B (inositol polyphosphate-4-phosphatase type II B)
- BDH1 (3-hydroxybutyrate dehydrogenase 1)
- PCCB (propionyl-CoA carboxylase subunit beta)
- NUDT16L1 (nudix hydrolase 16 like 1)
- MTCH1 (mitochondrial carrier 1)
- AP1G1 (adaptor related protein complex 1 subunit gamma 1)
- ENDOG (endonuclease G)
- RABGGTB (Rab geranylgeranyltransferase subunit beta)
- MCCC2 (methylcrotonyl-CoA carboxylase subunit 2)
- BCAT2 (branched chain amino acid transaminase 2)
- TACO1 (translational activator of cytochrome c oxidase I)
- PDXDC1 (pyridoxal dependent decarboxylase domain containing 1)
- DCPH1 (damage control phosphatase 1)
- ABAT (4-aminobutyrate aminotransferase)
- G6PD (glucose-6-phosphate dehydrogenase)
- ACOX1 (acyl-CoA oxidase 1)
- PDF (peptide deformylase, mitochondrial)
- EXOSC1 (exosome component 1)
- LSM14B (LSM family member 14B)
- IDH2 (isocitrate dehydrogenase (NADP(+)) 2)
- EIF4G3 (eukaryotic translation initiation factor 4 gamma 3)
- NME3 (NME/NM23 nucleoside diphosphate kinase 3)
- FASN (fatty acid synthase)
- NOL3 (nucleolar protein 3)
- HSD17B8 (hydroxysteroid 17-beta dehydrogenase 8)
- PPP3CA (protein phosphatase 3 catalytic subunit alpha)
- DPH2 (diphthamide biosynthesis 2)
- CAB39 (calcium binding protein 39)
- IDE (insulin degrading enzyme)
- NAPRT (nicotinate phosphoribosyltransferase)
- STARD10 (StAR related lipid transfer domain containing 10)
- MIEN1 (migration and invasion enhancer 1)
- C8orf82 (chromosome 8 open reading frame 82)
- THEM6 (thioesterase superfamily member 6)
- NHERF2 (NHERF family PDZ scaffold protein 2)
- LOC105376797
- PCCA (propionyl-CoA carboxylase subunit alpha)
- CCDC47 (coiled-coil domain containing 47)
- LRBA (LPS responsive beige-like anchor protein)
- SLC12A2 (solute carrier family 12 member 2)
- RMND1 (required for meiotic nuclear division 1 homolog)
- ALDH5A1 (aldehyde dehydrogenase 5 family member A1)
- HUWE1 (HECT, UBA and WWE domain containing E3 ubiquitin protein ligase 1)
- CDC20 (cell division cycle 20)
- TRPM4 (transient receptor potential cation channel subfamily M member 4)
- OTUD7B (OTU deubiquitinase 7B)
- ZFYVE19 (zinc finger FYVE-type containing 19)
- DNPEP (aspartyl aminopeptidase)
- APRT (adenine phosphoribosyltransferase)
- EPS8L1 (EPS8 signaling adaptor L1)
- PLEKHF1 (pleckstrin homology and FYVE domain containing 1)
- BCKDHA (branched chain keto acid dehydrogenase E1 subunit alpha)
- PCDHB4 (protocadherin beta 4)
- PRADC1 (protease associated domain containing 1)
- VMA12 (vacuolar ATPase assembly factor VMA12)
- QRSL1 (glutaminyl-tRNA amidotransferase subunit QRSL1)
- SMAP1 (small ArfGAP 1)
- FAR1 (fatty acyl-CoA reductase 1)
- GSS (glutathione synthetase)
- GGCT (gamma-glutamylcyclotransferase)
- IQGAP3 (IQ motif containing GTPase activating protein 3)
- REEP6 (receptor accessory protein 6)
- NOL10 (nucleolar protein 10)
- ISOC2 (isochorismatase domain containing 2)
- SUOX (sulfite oxidase)
- SELENOS (selenoprotein S)
- RPF2 (ribosome production factor 2 homolog)
- WDR27 (WD repeat domain 27)
- ARHGEF1 (Rho guanine nucleotide exchange factor 1)
- TRIQK (triple QxxK/R motif containing)
- POLD1 (DNA polymerase delta 1, catalytic subunit)
- ALDH4A1 (aldehyde dehydrogenase 4 family member A1)
- FLOT2 (flotillin 2)
- VCP (valosin containing protein)
- GLO1 (glyoxalase I)
- ELMOD2 (ELMO domain containing 2)
- PUS7L (pseudouridine synthase 7 like)
- SETX (senataxin)
- CCDC71 (coiled-coil domain containing 71)

Lower abundance (100):
- AATF (apoptosis antagonizing transcription factor)
- AMPD2 (adenosine monophosphate deaminase 2)
- ANKHD1 (ankyrin repeat and KH domain containing 1)
- AP2A2 (adaptor related protein complex 2 subunit alpha 2)
- ARL6IP4 (ARF like GTPase 6 interacting protein 4)
- BNIP1 (BCL2 interacting protein 1)
- BRD3 (bromodomain containing 3)
- BSG (basigin (Ok blood group))
- C1D (C1D nuclear receptor corepressor)
- CALD1 (caldesmon 1)
- CCDC81 (coiled-coil domain containing 81)
- CCDC86 (coiled-coil domain containing 86)
- CCNB1 (cyclin B1)
- CEP131 (centrosomal protein 131)
- CHORDC1 (cysteine and histidine rich domain containing 1)
- CRMP1 (collapsin response mediator protein 1)
- CSF3 (colony stimulating factor 3)
- CSTF2 (cleavage stimulation factor subunit 2)
- CWC22 (CWC22 spliceosome associated protein)
- DCDC2 (doublecortin domain containing 2)
- DDX24 (DEAD-box helicase 24)
- DDX47 (DEAD-box helicase 47)
- DOCK7 (dedicator of cytokinesis 7)
- DRG1 (developmentally regulated GTP binding protein 1)
- ECHDC3 (enoyl-CoA hydratase domain containing 3)
- EHD3 (EH domain containing 3)
- EIF4A2 (eukaryotic translation initiation factor 4A2)
- ERAP1 (endoplasmic reticulum aminopeptidase 1)
- EXOSC5 (exosome component 5)
- EXOSC8 (exosome component 8)
- EXOSC9 (exosome component 9)
- FSAF1 (40S small subunit processome assembly factor 1)
- FSCN1 (fascin actin-bundling protein 1)
- FTL (ferritin light chain)
- FUS (FUS DNA/RNA binding protein)
- GLRX (glutaredoxin)
- GLS (glutaminase)
- GNA13 (G protein subunit alpha 13)
- GNAI1 (G protein subunit alpha i1)
- GNB1 (G protein subunit beta 1)
- GNB1L (G protein subunit beta 1 like)
- GNL3 (G protein nucleolar 3)
- GNPDA1 (glucosamine-6-phosphate deaminase 1)
- GOLM1 (golgi membrane protein 1)
- GTF2E1 (general transcription factor IIE subunit 1)
- GYS2 (glycogen synthase 2)
- H6PD (hexose-6-phosphate dehydrogenase/glucose 1-dehydrogenase)
- IFT20 (intraflagellar transport 20)
- IGF2BP2 (insulin like growth factor 2 mRNA binding protein 2)
- IGF2BP3 (insulin like growth factor 2 mRNA binding protein 3)
- IKBKG (inhibitor of nuclear factor kappa B kinase regulatory subunit gamma)
- KCNN4 (potassium calcium-activated channel subfamily N member 4)
- KPNB1 (karyopherin subunit beta 1)
- KRI1 (KRI1 homolog)
- LGALS1 (galectin 1)
- LGMN (legumain)
- LOC105375686 (uncharacterized LOC105375686)
- LRRC40 (leucine rich repeat containing 40)
- MAD1L1 (mitotic arrest deficient 1 like 1)
- MBNL1 (muscleblind like splicing regulator 1)
- MCRIP2 (MAPK regulated corepressor interacting protein 2)
- MIX23 (mitochondrial matrix import factor 23)
- MTFP1 (mitochondrial fission process 1)
- MTOR (mechanistic target of rapamycin kinase)
- MYCBP2 (MYC binding protein 2)
- NBN (nibrin)
- NFRKB (nuclear factor related to kappaB binding protein)
- NGDN (neuroguidin)
- NIFK (nucleolar protein interacting with the FHA domain of MKI67)
- NMI (N-myc and STAT interactor)
- NOL8 (nucleolar protein 8)
- NOTCH2 (notch receptor 2)
- NSA2 (NSA2 ribosome biogenesis factor)
- NUP88 (nucleoporin 88)
- NXF1 (nuclear RNA export factor 1)
- OSBP2 (oxysterol binding protein 2)
- P4HTM (prolyl 4-hydroxylase, transmembrane)
- PDE4DIP (phosphodiesterase 4D interacting protein)
- PIK3R4 (phosphoinositide-3-kinase regulatory subunit 4)
- RABGGTA (Rab geranylgeranyltransferase subunit alpha)
- RANGRF (RAN guanine nucleotide release factor)
- RFFL (ring finger and FYVE like domain containing E3 ubiquitin protein ligase)
- RPE (ribulose-5-phosphate-3-epimerase)
- RPL7L1 (ribosomal protein L7 like 1)
- SEC62 (SEC62 preprotein translocation factor)
- SLC25A46 (solute carrier family 25 member 46)
- SLC38A10 (solute carrier family 38 member 10)
- SPECC1 (sperm antigen with calponin homology and coiled-coil domains 1)
- STAG2 (STAG2 cohesin complex component)
- STEAP3 (STEAP3 metalloreductase)
- SUPT4H1 (SPT4 homolog, DSIF elongation factor subunit)
- TBC1D5 (TBC1 domain family member 5)
- TFIP11 (tuftelin interacting protein 11)
- TMX4 (thioredoxin related transmembrane protein 4)
- UBE3A (ubiquitin protein ligase E3A)
- UCKL1 (uridine-cytidine kinase 1 like 1)
- VIL1 (villin 1)
- WDR18 (WD repeat domain 18)
- ZMYM3 (zinc finger MYM-type containing 3)
- ZNF280C (zinc finger protein 280C)
